Kinase: PDK2 (pyruvate dehydrogenase kinase 2)
Organism: Homo sapiens
Source: KEA3, prePPI library
Content: binding partners predicted by PrePPI

Interacting proteins (123):
MLYCD, FYN, PRKAG1, RBP4, GRK2, AKT1, YWHAE, PRKACA, MDH2, PC, WDTC1, IDH3B, SLC25A20, IRS2, KCNIP3, APP, PDP2, PPARA, STRADB, MTOR, ISOC2, SDHB, MOCS1, HTT, PRKAG2,
MORC4, ALAD, SHC1, SYNE1, PGAM2, PPP1R3C, SGK1, RPRD2, NR1H2, GSK3B, COQ7, PDK1, STAT5A, DLD, CTTN, GLYR1, PDK4, BRCA1, BCKDK, PTGES3, NFE2L1, PDK2, PGAM1, PDHX, ACACA,
GPI, PFKFB2, PDK3, ACO2, TSPAN17, PDP1, ABL1, GPD1, PPARGC1A, HIC2, PIK3R3, YWHAZ, ACOT12, SRC, PIK3R2, SDHA, PDHA1, G6PC3, PHKG2, GPT, YWHAQ, CAND1, UROS, DPH3, PFKFB1,
PDHB, DLST, PPARG, EGFR, PPP2R1A, ACADSB, DLAT, ME3, FBP1, SLC25A10, TNPO2, SDHC, NNT, PRKAA1, MDH1, SPTA1, DBT, LYN, GCK, FBP2, G6PC1, ILK, SDHD, STAT3, FH,
ALAS1, VSIG4, IDH3G, NFS1, SUCLA2, GRB10, SNCA, GNMT, SUCLG2, PDPR, SCAP, ACTN1, PRKAB1, AKT2, MCCC1, ENO2, ABI2, SIN3A, INPPL1, NR1H3, UQCR11, SUCLG1, ACACB
